# BX795_NGP

Organism: Homo sapiens
Source: Harmonizome dataset LINCS Kinativ Kinase Inhibitor Bioactivity Profiles
Set type: chemical bioactivity profile
Association: kinase-chemical bioactivity profile associations by percent inhibition of kinase by small molecule in cell line
Measurement: chemical bioactivity

Genes (17):
PIK3C2B, STK33, PAN3, RAF1, EGFR, MAP4K4, NPR1, ATR, PRKD3, WEE1, MARK2, DGKQ, ABL1, DCLK1, GRK5, PIK3CB, MAP2K5
